Organism: Homo sapiens
Source: ChEA3 tissue library, breast
Content: genes co-expressed with the factor in samples of this tissue

Co-expressed genes (300):
OR4G11P, RP11-266E8.2, NOC2LP2, ARF1P1, RP11-16P20.2, LL0XNC01-37G1.2, LRIT2, GU182343.1, GAPDHP53, FAM166AP1, RP5-933K21.2, CTB-164L20.1, CACNB1, KRT8P46, RP11-728L1.1, TUBB4BP5, VENTXP2, AL672296.1, REXO1L9P, KRT19P3, KRTAP22-1, RP11-1437A8.7, RP11-23E10.7, RP11-810F22.1, MC3R,
MPTX1, TRIM51CP, FAM47C, RP11-562I5.1, IGHVIV-44-1, RP11-383G10.1, RPS27P5, RP11-292K15.2, USP17L3, CYMP, KNCN, RP11-476I15.5, OR52Y1P, RP4-809F18.1, RP11-589C21.1, OR5BC1P, RP11-702L6.1, TMEM105, RP11-598O12.1, CH507-254M2.4, COQ5, RP11-882I15.1, RP11-312A15.1, DNAJB8, IQCF2,
PGAM4P1, RP1-278E11.3, RP11-453N3.1, RP11-583F24.6, LIN28AP1, AC006355.3, AC130709.1, SNX19P2, RPL23AP73, DPRXP7, CYP1D1P, OPN1LW, DPPA5, CHEK2P4, RFC5P1, RP11-17M15.2, RP11-15J23.1, PGAM1P12, AC023347.2, RP11-169E6.3, MTCO2P7, ZNF215, RP11-551G24.3, RP11-349A22.2, RP11-93B21.1,
RP4-764D2.1, CDCA4P2, SLC25A6P6, HM13, ZNF734P, OR5AN2P, PRAMEF28P, RP11-509P12.1, WDR82P1, IL18RAP, NAIF1, RP11-506B6.5, TRIM64C, MTATP6P27, OR4F14P, CCM2, RP11-342M3.2, ATP5MC1P7, ASH2LP1, CTD-2356P16.6, RP11-467J12.3, OR2U1P, SALL1P1, RP11-959F10.4, RPL7AP25,
FAM163B, RP5-884C9.3, OR1R1, MTCYBP17, COLGALT2, ODF1, RPS19P6, SLC9A3P3, RPS26P30, CTD-2535P7.2, CABYRP1, CTD-2195M15.1, RP11-299H22.3, EIF3KP2, CACNG3, RIPPLY1, PTGER4P2, LDHAL6B, RP5-1068B5.1, RPL17P3, AC080125.1, OR4K8P, TSPAN32, CSNK1A1P1, AC097374.2,
RPL36AP29, RPSAP11, TMCC2, DHX9P1, NACAP5, RP11-68E19.1, OR4F16, OR4F29, TFDP3, RP5-926E3.1, RP11-119J18.1, TRIM68, DUTP7, CNDP2, OR4D8P, PKMP5, RP11-322E11.1, FAM86C2P, RP11-177C12.4, RP11-321E2.11, XTBD1, CIAPIN1P, OR8J2, RP11-45J1.1, LL22NC03-23C6.12,
MTCO1P7, OCA2, OR13H1, IGHV7-56, ALG1L8P, OR7D4, OR11G2, KRTAP6-3, RP3-412A9.15, RP11-392L5.2, AF013593.1, RP11-696F10.1, IGSF22, IGKV1-37, OR1D3P, RP11-463H24.1, RP11-632K20.6, RP4-800O15.3, RP11-40F6.1, LILRA3, RP11-77I22.4, UBTFL5, ACR, MRPL15P1, RP4-738P11.4,
RPL13P4, ARHGAP44, PRG2, RP11-77B22.1, BEAN1, KIF1C, RP1-161N10.1, PGAM1P1, RP11-294C11.10, ILF2P2, CES5A, AC073551.1, RP11-579D7.8, REXO1L12P, CEP89, CTC-394G3.2, FAM181B, KRT8P9, TOMM22P6, KRT43P, RP11-261C10.8, OR9K2, FMO10P, RP11-466F5.9, RP11-39C10.1,
RP11-402G3.6, CAP2P1, OR2M4, KB-1572G7.4, CABYR, MRGPRD, KIF18BP1, RP11-723O4.3, CTA-714B7.4, ACTN4P2, MTATP6P9, AC130464.1, CH17-39B16.2, IQCF4P, CDK2AP2P3, RP4-614C10.4, PIEZO1P2, IGKV1D-37, DEFB115, AC006499.1, ZNF461, SHPK, RP13-539F13.2, RPL7P44, OR4A46P,
RP5-1189B24.1, CTAGE7P, SCN11A, MRPS21P9, HTR7P1, RP11-274J2.1, AC132008.1, OR52K1, CTD-2557P19.4, MESTP3, FABP5P14, KRT8P49, RP11-441M10.1, BCRP5, RBPMSLP, VSTM2B, RPL5P25, CIMAP1A, MTCYBP20, AVPR2, RP11-96L14.8, RPL17P1, GBP7, PRR9, GSTA8P,
IQSEC3, USP17L20, IL9RP4, RP11-113D19.9, OR6K2, RPSAP24, WTAPP1, CLCP1, CYP2D8P, AKIP1, FAM86C1P, RP11-159H10.1, EGR4, DDO, CDK9, OR4K3, XKR3, RP11-364B6.2, DNAH2, MTCO2P9, PRSS55, PRDM8, AC018696.1, DNM1P30, RP11-530I17.2,
ZFP2, AC016907.2, SMIM9, OR4K2, OR2V2, CTA-246H3.8, RP11-331H2.3, CYCSP29, RIIAD1, FAM170A, C19orf67, MTCO1P56, RP11-65E22.2, BTBD19, RHEBL1, PTPN5, AC010677.5, NFASC, TUBA8, SGCD, PMPCAP1, ASTL, RAET1K, ZNF114, LHFPL3

Transcription factor: HOXB2 (homeobox B2)
